Gene list: Intracellular Monoatomic Cation Homeostasis (GO:0030003)
Species: Homo sapiens
Database: Enrichr library GO Biological Process 2026
Set type: genes annotated to a Gene Ontology biological process
Resource: http://www.geneontology.org/

Genes (234):
ABCB6, ABCB7, ACO1, ACVR2B, ALAS2, ANK2, ANKRD9, APP, ARF1, ATOX1, ATP12A, ATP13A1, ATP13A2, ATP13A3, ATP13A4, ATP13A5, ATP1A1, ATP1A2, ATP1A3, ATP1A4, ATP1B1, ATP1B2, ATP1B3, ATP2A1, ATP2A2,
ATP2A3, ATP2B4, ATP2C1, ATP2C2, ATP4A, ATP4B, ATP6AP1, ATP6V0A2, ATP6V0D1, ATP6V1A, ATP6V1G1, ATP7A, ATP7B, B2M, BMP2, BMP6, BOLA1, BOLA2, BOLA3, CALB2, CALCB, CALR, CASQ2, CASR, CAV1,
CCDC22, CCL1, CCL11, CCL13, CCL14, CCL15, CCL19, CCL23, CCL3, CCL5, CCL7, CCL8, CCR1, CCR2, CD40, CDH5, CHERP, CHP1, CHP2, CHRNA7, CISD1, CLDN16, CNNM4, COX11, COX19,
CP, CSRP3, CTRC, CUL1, CXCL12, CYB561, CYB561A3, CYBRD1, DHRS7C, DMPK, DRD2, DRD3, DRD4, DRD5, EDN1, EDN2, EDN3, EDNRA, ELANE, ERFE, FBXL5, FLVCR1, FRRS1, FTH1, FTL,
FTMT, FXN, FXYD1, FXYD3, FXYD4, FXYD5, FXYD6, FXYD7, GCM2, GDF2, GLRX3, GLRX5, HAMP, HEPHL1, HFE, HJV, HMOX1, HPX, HTR2A, HTR2B, HTR2C, IREB2, ISCU, KCNJ13, KCNJ2,
KCNMA1, MCOLN1, MECR, MINPP1, MT1A, MT1B, MT1E, MT1F, MT1G, MT1H, MT1HL1, MT1M, MT1X, MT2A, MT3, MT4, MYC, NCOA4, NDFIP1, NPTN, NUBP1, PICALM, PKHD1, PLN, PRKACA,
PRNP, PTH, PTH1R, RBX1, RGN, RMDN3, RYR2, SCARA5, SCNN1A, SCNN1B, SCNN1D, SCNN1G, SKP1, SLC10A7, SLC11A1, SLC11A2, SLC12A2, SLC22A17, SLC24A1, SLC24A2, SLC24A3, SLC24A4, SLC24A5, SLC30A1, SLC30A10,
SLC30A2, SLC30A5, SLC30A7, SLC30A8, SLC30A9, SLC39A10, SLC39A12, SLC39A13, SLC39A14, SLC39A4, SLC39A5, SLC39A6, SLC39A7, SLC39A8, SLC39A9, SLC40A1, SLC41A1, SLC46A1, SLC4A11, SLC8A1, SLC8A2, SLC8A3, SLC8B1, SLC9A1, SLC9A3,
SMAD1, SMAD4, SMAD5, SMAD9, SOD1, SPPL2C, STC1, STC2, STIM1, STIM2, STOML2, TESC, TESMIN, TF, TFR2, TFRC, TMC6, TMC8, TMEM163, TMEM203, TMEM94, TMPRSS3, TMPRSS6, TNNI3, TPCN2,
TPT1, TRDN, TRPA1, TRPM7, TRPV4, VAPB, VMA12, VMA22, YWHAE
